microRNA set: STAT6
Species: Homo sapiens
Database: miEAA, TransmiR Transcription factors precursor

microRNAs (2):
hsa-mir-342, hsa-mir-142
